GO term: glycine oxidase activity
Species: Sus scrofa
Database: Gene Ontology annotations
Description: Catalysis of the reactions: (1) glycine + H2O + O2 = glyoxylate + NH4+ + H2O2; (2) D-alanine + H2O + O2 = pyruvate + NH4+ + H2O2; (3) sarcosine + H2O + O2 = glyoxylate + methylamine + H2O2; (4) N-ethylglycine + H2O + O2 = glyoxylate + ethylamine + H2O2.
Identifier: GO:0043799
Synonyms: glycine:oxygen oxidoreductase (deaminating)
Parent terms: is a D-amino-acid oxidase activity
Aspect: molecular function
Evidence codes: EXP inferred from experiment; IEA electronic annotation

Genes annotated directly (1):
- DAO (D-amino acid oxidase): enables, EXP PMID:15058991; EXP PMID:16751595; EXP PMID:17469229; EXP PMID:20603179; 3 more
